GO term: ethanol catabolic process
Species: Mus musculus
Database: Gene Ontology annotations
Description: The chemical reactions and pathways resulting in the breakdown of ethanol, CH3-CH2-OH, a colorless, water-miscible, flammable liquid produced by alcoholic fermentation.
Identifier: GO:0006068
Synonyms: ethanol breakdown; ethanol catabolism; ethanol degradation
Parent terms: is a ethanol metabolic process; is a primary alcohol catabolic process
Aspect: biological process
Evidence codes: IC inferred by curator; IDA direct assay; IEA electronic annotation; IMP mutant phenotype; ISO sequence orthology

Genes annotated directly (10):
- Acss1 (acyl-CoA synthetase short-chain family member 1): involved in, IC PMID:11150295
- Acss2 (acyl-CoA synthetase short-chain family member 2): involved in, IMP PMID:37183518; IMP PMID:40593779; IEA
- Adh1 (alcohol dehydrogenase 1 (class I)): acts upstream of or within, IMP PMID:10358022; IDA (occurs in liver) PMID:518534 | involved in, IDA PMID:518534
- Adh7 (alcohol dehydrogenase 7 (class IV), mu or sigma polypeptide): acts upstream of or within, IMP PMID:10358022
- Aldh1a7 (aldehyde dehydrogenase family 1, subfamily A7): involved in, IEA
- Aldh1b1 (aldehyde dehydrogenase 1 family, member B1): involved in, IMP PMID:26086111; IMP PMID:28026023; IEA
- Aldh2 (aldehyde dehydrogenase 2, mitochondrial): involved in, IMP PMID:19356968; IEA; ISO
- Aldh3b1 (aldehyde dehydrogenase 3 family, member B1): involved in, IEA
- Aldh3b2 (aldehyde dehydrogenase 3 family, member B2): involved in, IEA
- Sult1b1 (sulfotransferase family 1B, member 1): involved in, IEA; ISO

Genes annotated directly: involved in, ISO (10):
Adh5, Sult1e1, Sult2a1, Sult2a2, Sult2a3, Sult2a4, Sult2a5, Sult2a6, Sult2a7, Sult2a8
